Set: absent forebrain
Species: Mus musculus (genes given as human orthologs)
Database: Harmonizome dataset MPO Gene-Phenotype Associations
Description: absence of the anterior of the three primary divisions of the developing chordate brain or the corresponding part of the adult brain (in vertebrates, includes especially the cerebral hemispheres, the thalamus, and the hypothalamus and especially in higher vertebrates is the main control center for sensory and associative information processing, visceral functions, and voluntary motor functions) (Mammalian Phenotype Ontology, MP_0012136)
Link: http://www.informatics.jax.org/searches/Phat.cgi?id=MP:0012136
Set type: phenotype
Association: gene-phenotype associations from phenotyping studies of knockout mice
Measurement: association by various assays depending on phenotype

Genes (13):
APC, AXIN1, FOLR1, HHEX, LHX1, NODAL, NPM1, OTX2, PDPK1, PTCH1, RAX, SMAD5, SSBP3
